DMRTC2 human tf ARCHS4 coexpression
Homo sapiens, Enrichr library ARCHS4 TFs Coexp

Set type: genes whose expression correlates most with the named gene across public RNA-seq samples
Resource: http://amp.pharm.mssm.edu/archs4

Genes (299):
AC004381.6, AC130709.1, ACCSL, ACSBG2, ACTL7A, ACTL7B, ACTL8, ACTRT2, ADAM6, AKAP1, AKAP3, AL121578.7, AL356053.1, ALMS1, ANGPTL5, ANHX, ANKRD26P1, ANKRD30BP3, ANKRD53, ANKRD7, AP2A1, ASTL, AURKC, AXDND1, BMP15,
BOD1L2, BPIFA3, C10orf62, C11orf40, C14orf39, C16orf82, C18orf63, C20orf141, C21orf140, C3orf22, C5orf47, CABYR, CALR3, CAPZA3, CATSPERT, CATSPERZ, CBY2, CCDC136, CCDC158, CCDC185, CCDC187, CCDC188, CCDC196, CCDC54, CCDC63,
CCDC7, CCDC73, CCNB3, CDK11A, CDRT15P14, CETN1, CH507-42P11.2, CIMAP1D, CLK2P1, CMTM2, COL6A5, COX8C, CPAP, CRISP2, CST13P, CTD-2008P7.6, CUL3, DAZL, DBIL5P, DCAF1, DCAF4L1, DCAF4L2, DDX4, DMRTB1, DNAJB8,
DNAJC4, DRICH1, EIF4ENIF1, EZHIP, FAM153A, FAM153B, FAM187B, FAM217A, FAM220A, FAM238B, FKBP6, FNDC8, FSCB, FUNDC2P2, GARIN1B, GARIN2, GARIN3, GARIN4, GARIN5B, GARIN6, GDF9, GGN, GIGYF2, GOLGA2P6, GOLGA6B,
GOLGA6C, GOLGA6D, GOLGA6L10, GOLGA6L2, GOLGA6L22, GOLGA6L3P, GOLGA6L5P, GOLGA6L6, GOLGA6L7, GOLGA8F, GOLGA8G, GTF2A1L, GTF2IP20, H1-7, H1-9P, H2AC1, HDGFL1, HENMT1, HERC5, HLA-F, HOMER2P1, HOMER2P2, HSF5, HSPA1L, HSPA4L,
INCA1, IQCF4P, IZUMO4, KASH5, KIF2B, KLHL10, KRT18P55, LELP1, LOXHD1, LRTM3, MAEL, MAJIN, MARCHF10, MEIKIN, MEIOC, MKRN6P, MORC1, MROH2B, MROH5, MS4A14, MTMR3, MTND4P9, MTRNR2L11, NKX2-4, NLRP13,
NLRP4, NLRP5, NLRP9, NSUN4, NT5C1B, NUP210L, NUPR2, NUTM1, ODF1, ODF2, PABPN1L, PADI6, PCDH11X, PCSK4, PGK2, PHF7, PIWIL1, PLCZ1, PNLDC1, PPP1R2C, PRM1, PRM2, PRM3, PRNT, PROCA1,
PROSER1, PRR30, RAD21L1, RAD51AP2, RBM46, REC114, RGS22, RIMBP3, RNF148, RNF151, RNF17, RNF38, RP11-100G15.12, RP11-104H15.12, RP11-249L12.1, RP11-24M17.5, RP11-317B7.2, RP11-402G3.5, RP11-403F21.4, RP11-457D20.2, RP11-486O13.5, RP11-526D8.7, RP11-566K19.5, RP11-578F21.4, RP11-613H2.1,
RP11-723O4.6, RP11-91K8.4, RP5-860F19.8, SAXO1, SH3GL3, SIRPD, SLC25A31, SLC38A8, SLC6A10P, SLCO6A1, SLFNL1, SMC1B, SMCP, SMKR1, SMPDL3A, SOHLH1, SOX30, SPACA4, SPANXN2, SPATA16, SPATA22, SPATA3, SPATA31E1, SPATA31F1, SPATA31F2P,
SPATA32, SPATC1, SPEM1, SPEM2, SPO11, SPPL2C, SPZ1, SRRM5, STK31, STPG3, SYCE1, SYCP1, TBATA, TBC1D28, TCP11, TDRD10, TDRD15, TDRD5, TDRD6, TEKT5, TEX12, TEX14, TEX38, TEX44, TEX56P,
TFDP3, TMCO5A, TMCO5B, TMEM191C, TMPRSS4, TNP1, TNP2, TOPAZ1, TPD52L3, TPGS2, TPPP2, TPRXL, TPTE, TRIM17, TRIM42, TRMT9B, TSKS, TSPAN16, TSSK1B, TSSK2, TSSK6, TTLL8, TUBA3C, TUBA3D, TUBB4BP2,
TUBB7P, TUBB8B, TUBB8P10, TUBBP5, TXNDC2, U51561.1, UBE2U, UBL4B, UBQLN3, UBQLNL, ULK2, USP2, VN1R32P, WDR87, YBX2, ZAR1, ZDHHC19, ZDHHC23, ZNF541, ZNF700, ZP1, ZP2, ZP3, ZP4
